Organism: Homo sapiens
Source: Enrichr library DisGeNET
Set type: genes associated with a disease
Resource: https://www.disgenet.org

Genes (9):
- CPVL (carboxypeptidase vitellogenic like)
- EGFR (epidermal growth factor receptor)
- EIF4EBP1 (eukaryotic translation initiation factor 4E binding protein 1)
- IL1A (interleukin 1 alpha)
- IL1B (interleukin 1 beta)
- KIT (KIT proto-oncogene, receptor tyrosine kinase)
- RASSF1 (Ras association domain family member 1)
- TP53 (tumor protein p53)
- VHLL (VHL like)

Gene list: Merkel Cell Polyomavirus Infection
